# Pax8 (paired box 8)

Organism: Rattus norvegicus
Source: TFLink, small- and large-scale evidence

Targets (828):
1700029M20Rikl, 6430548M08Rikl, 9530082P21Rikl, Aamp, Aars2, Abca15, Abcb8, Abcc4, Abhd14b, Abhd16a, Aco1, Acot11, Acox1, Acsl1, Acta2, Actr6, Acy1, Acy3, Adamts15, Adamts9, Adamtsl5, Adck5, Adgrl1, Adm2, Adprm,
Agps, Aida, Ak3, Akna, Akr1b1, Amotl1, Amz2, Ankhd1, Ankrd40, Anks1a, Antxr1, Ap2m1, Apol3l1, Apold1, Aqp6, Aqp8, Arhgap12, Arhgap17, Arhgap26, Arhgap28, Arhgef12, Arid1b, Arl1, Arl4d, Asb10,
Asb5, Ash2l, Asic1, Asph, Atad1, Atad2, Atad3a, Atg16l2, Atp1a1, Atp1b1, Atp2b1, Atp5me, Atp5pd, Atp6v1e2, Avpi1, Azi2, Bahd1, Bcam, Bcat1, Bckdha, Bcl2l11, Bcl2l13, Bcs1l, Bdh2, Blnk,
Bmal1, Bmf, Bms1, Bnip3l, Bola3, Brca1, Brox, Btg3, C10h1orf35, C1galt1c1, C20h6orf136, C3ar1, C3h15orf62, C5ar2, C5h1orf232, C9orf72, Caap1, Cables2, Caln1, Camk2d, Cand1, Carm1, Casp9, Cast, Ccdc86,
Ccdc88c, Cck, Ccn1, Ccn2, Ccpg1, Cd2bp2, Cd38, Cd47, Cd82, Cd86, Cdc14a, Cdc25b, Cdc25c, Cdc37, Cdc42, Cdc42se1, Cdh16, Cdk15, Cdk5rap2, Cel, Cemip2, Cenpc, Cenpl, Cenpu, Cep104,
Cep85, Cers1, Ces2h, Cfap119, Cfap73, Cfap97d1, Cfd, Cibar2, Clns1a, Clpb, Cltc, Cluh, Cnot12, Cnot7, Cntd1, Coa3, Cog1, Cog2, Cog8, Col10a1, Commd9, Cops2, Coq8b, Cox5b, Cox7a2,
Cpeb2, Cpm, Cpsf3, Creb1, Crhr2, Crip1, Csnk1g2, Cspg4b, Csrp1, Csrp3, Cstf2t, Cux2, Cwc15, Cx3cl1, Dab2ip, Daglb, Dars2, Dcaf11, Dcph1, Dctn6, Ddx18, Ddx20, Ddx39b, Ddx46, Ddx54,
Defb23, Defb29, Degs2, Dek, Desi2, Dffb, Dgat2, Dguok, Dhcr7, Dhodh, Dhx38, Dmbt1l1, Dnaja1, Dnajb11, Dnajb12, Dnajc17, Dnajc2, Dnajc7, Dnttip2, Dok4, Dpep2, Dpf2, Dscc1, Dsn1, Dtx3,
Dusp2, Dusp5, Dynll2, Echdc1, Eci2, Edn1, Efna1, Egfr, Ehd1, Eif1a, Eif3a, Eif4a2, Eif4b, Eif4ebp3, Elk3, Emb, Engase, Enho, Enkd1, Enpp1, Entpd2, Epb41l1, Epha2, Ephb2, Eps15,
Ercc6l, Eri2, Erlin2, Esrp2, Esrra, Eva1c, Exosc1, Exosc2, Exosc4, Exosc5, Eya2, F10, Fabp12, Fahd1, Fam13a, Fam3a, Fam53a, Fam98a, Fan1, Fancm, Far1, Fbxo16, Fez2, Fhip1a, Fhip2a,
Fimp1, Fkbpl, Flvcr1, Fmc1, Fmn1, Focad, Folr1, Frem3, Frg1, Frmd6, G3bp2, Gabarapl2, Gar1, Garem2, Garre1, Gatad2a, Gcsh, Gdf1, Gdf15, Gdf3, Gh1, Ghrh, Gins4, Gkn2, Gli1,
Glyctk, Gmnc, Gne, Gnpnat1, Golim4, Gpat3, Gpatch3, Gps1, Gpx2, Grhl2, Grk4, Gstt1, Gstz1, Gtf2h2, Gtf2h5, Gtf3c6, Gtpbp3, H4c2, Hacd4, Hagh, Hapstr1, Harbi1, Hars1, Hars2, Hdac7,
Hdlbp, Heatr4, Hephl1, Hes1, Hexb, Hexd, Hibch, Higd1c, Hk3, Hnrnpa0, Hnrnpl, Hps1, Hrct1, Hsbp1, Hsd17b10, Hsd17b13, Hsh2d, Hspa12a, Hspb2, Htr5a, Hyi, Hyou1, Ier3, Ift20, Ift56,
Igfals, Il17c, Il17ra, Il1rap, Inip, Ints6, Irak2, Irf2bp2, Irs2, Isy1, Itga3, Itgb1bp1, Itpkc, Itpr3, Kank2, Kat14, Kcna10, Kcnk10, Kdelr1, Kdm3a, Kdm4b, Kdm4d, Khsrp, Kif24, Kif3b,
Klf10, Klf3, Klhdc7a, Klhl28, Klhl9, Krt20, Krt7, Krt80, Lancl2, Laptm4a, Large2, Lars1, Lats2, Lbp, Lcn5, Ldlrap1, Leng8, Letm2, Lgals3bp, Lgi1, Lhfpl6, Lig3, Lin28b, Lin52, Loxl3,
Lpcat1, Lrguk, Lrp5, Lrrc41, Lrrc58, Lrrc8d, Lsg1, Lsmem1, Luc7l3, Lzic, Madcam1, Maf1, Map2k6, Map3k10, Map4k1, Map4k2, Marchf3, Marchf5, Mat2a, Mat2b, Mcfd2, Mcm4, Mcm5, Mcmbp, Meaf6,
Med17, Med31, Med6, Megf11, Mettl2a, Mettl6, Mfsd1, Milr1, Mkks, Mllt11, Mlx, Mlxip, Mmp14, Mocos, Morn2, Mrc2, Mrnip, Mrpl16, Mrpl18, Mrps21, Mrps23, Msmo1, Msra, Mt2, Mt4,
Mterf1, Mtfr1l, Mtmr12, Mtmr14, Mtor, Muc20, Mxra7, Myl12a, Myl12b, Mzt2, Naa25, Napsa, Nav1, Nav3, Ncam1, Ncf1, Ndufa10, Ndufb5, Ndufb8, Neil1, Nek2l1, Nek8, Neurl3, Nfkb1, Nfkbia,
Nfkbib, Nfkbiz, Nhlrc1, Nhlrc3, Nhsl3, Nifk, Nip7, Nkx2-1, Nlgn2, Nmnat1, Noa1, Noc2l, Nol11, Nol9, Nop14, Npm1, Nr2f2, Nr2f6, Nrp2, Nrtn, Nsl1, Ntmt1, Nudt13, Nudt2, Nuf2,
Nup43, Nup58, Oas2, Ociad1, Ogfod2, Ogt, Oprk1, Orai2, Osgin1, Otud1, Otud3, Otud7b, Pabpc4, Pabpn1, Paip1, Pak3, Pan2, Pank1, Park7, Pax8, Pbld1, Pcgf2, Pcyt1a, Pde4c, Pde7b,
Pex11b, Pex16, Pex2, Pex39, Pfn1, Phactr4, Phgdh, Phldb3, Pias3, Picalm, Pik3cb, Pik3ip1, Pik3r4, Pkn2, Pla2g5, Plcd4, Plec, Plekha1, Plin2, Plk3, Pnkd, Pnpla6, Pofut1, Pole4, Polr2a,
Polr2b, Pomt1, Pou2af3, Ppil1, Ppp1r11, Ppp1r15a, Ppp6c, Ppt2, Pramef20, Prima1, Prkcd, Prkdc, Prmt5, Proser1, Prss41, Psat1, Psenen, Psma7, Psmd6, Psmg3, Ptges3l1, Ptma, Ptn, Ptpn14, Ptpn21,
Ptrh2, Pyroxd2, Qki, Rab11fip1, Rab26, Rab2b, Rab32, Rab34, Rab5if, Rack1, Rad23a, Rai14, Ranbp1, Rarg, Rasd1, Rasgrp3, Rbak, Rbbp8, Rbis, Rbm15, Rbpjl, Rcbtb2, Rdh11, Recql5, Rell1,
Rexo5, Rfx1, Rgl2, Rhbdl2, Rheb, Ric1, Rims3, Ripk4, Rita1, Rnf10, Rnf103, Rnf122, Rnf128, Rnf185, Rnf213, Rnf40, Rnh1, Rnpc3, Rpl19, Rpl30, Rpp40, Rps11, Rps12l4, Rps24, Rps26-ps13,
Rps7, Rps8, Rraga, Rrm1, Rrm2, Rrp12, RT1-S3, S100a4, Sack1e, Sap30bp, Scaf4, Sdk2, Sec11c, Sectm1b, Selenom, Sema5a, Serac1, Serpinb5, Setd2, Setmar, Sgf29, Sgsm2, Sh3bp4, Sh3gl1, Shisa3,
Shld2, Sik3, Sin3b, Sirt2, Slc16a11, Slc16a8, Slc1a5, Slc22a15, Slc25a44, Slc26a10, Slc29a3, Slc34a3, Slc35d1, Slc38a10, Slc38a9, Slc39a3, Slc4a1ap, Slc4a5, Slc60a1, Slc61a1, Slc66a3, Slc68a1, Slc8b1, Slc9a1, Sltm,
Slx4ip, Smagp, Smarcal1, Smarcd1, Smg9, Smim14, Smim3, Smpd1, Snd1, Snrnp70, Sntb2, Snx1, Sod3, Sorbs2, Sos1, Spag5, Spag7, Spag9, Spint2, Spred2, Spred3, Sptbn1, Sptlc2, Srf, Srp9,
Srsf1, Srsf10, Ssbp3, Stag1, Stat3, Steap1, Stk38, Stradb, Strn3, Sts, Stt3b, Stxbp2, Stxbp6, Sucla2, Supt4h1, Supt7l, Svip, Syde2, Taf5, Tas1r1, Tbccd1, Tcp1, Tcp11l2, Tenm4, Tex22,
Tgfa, Tgs1, Thbs1, Them6, Thrsp, Timm9, Timp3, Tln2, Tmbim6, Tmem120b, Tmem129, Tmem171, Tmem176a, Tmem176b, Tmem181, Tmem223, Tmem256, Tmem268, Tmem278, Tmem61, Tmem68, Tmem98, Tmprss3, Tmub2, Tmx1,
Tnfaip1, Tnpo3, Tnrc18, Togaram1, Tom1, Tomm40l, Top2a, Tor4a, Tox4, Tp53i13, Tpcn2, Tpm4, Tprg1l, Tpx2, Traf3ip2, Trak2, Trim28, Trim5, Trmt2a, Troap, Tspan14, Tspan31, Tsr1, Tssc4, Ttc21a,
Ttc7a, Tuba1b, Tubgcp4, Tuft1, Txnrd2, Tyk2, Ubc, Ube2d1, Ubr7, Ubxn1, Ubxn10, Uck1, Ulk2, Unc5cl, Unkl, Uqcrh, Uqcrq, Uros, Usp25, Usp3, Usp32, Usp48, Vamp4, Vav1, Vegfa,
Vmp1, Vps26a, Vps37a, Vps51, Vps54, Vps72, Vti1a, Wbp1l, Wdr13, Wdr38, Wdr48, Wdr70, Wdr91, Wdsub1, Wtap, Xrcc4, Yif1a, Yipf2, Yju2, Ypel3, Zbtb37, Zbtb45, Zc2hc1b, Zc3h6, Zcchc3,
Zdhhc12, Zdhhc16, Zdhhc6, Zdhhc7, Zfand5, Zfp133, Zfp142, Zfp219, Zfp263, Zfp277, Zfp472, Zfp496, Zfp516, Zfp593, Zfp608, Zfp61, Zfp688, Zfp703, Zfp84, Zfp94, Zfr, Zfx, Zfyve19, Zg16b, Zmpste24,
Znf48, Zscan26, Zscan29
